Organism: Rattus norvegicus
Source: Alliance of Genome Resources disease annotations
Evidence codes: IEA electronic annotation

Associated genes (1):
- Plcb1 (phospholipase C beta 1): implicated via orthology, IEA based on PLCB1 (Hsa)

Disease: developmental and epileptic encephalopathy 12
A developmental and epileptic encephalopathy characterized by onset of refractory seizures in the first year of life with normal to mild developmental delay before onset of seizures but developmental regression and stagnation after seizure onset that has material basis in homozygous or compound heterozygous mutation in the PLCB1 gene on chromosome 20p12.3.
Identifier: DOID:0080459
Synonyms: DEE12; early infantile epileptic encephalopathy 12; EIEE12; PLCB1-related disorder
Parent terms: is a early infantile epileptic encephalopathy; is a autosomal recessive disease; is a developmental and epileptic encephalopathy
